Organism: Sus scrofa
Source: Gene Ontology annotations
Aspect: cellular component
Evidence codes: IBA biological aspect of ancestor; IEA electronic annotation

Genes annotated directly (5):
- LOC100156985 (DNA-directed RNA polymerases I, II, and III subunit RPABC5 pseudogene): part of, IBA
- POLR2E: part of, IBA
- POLR2L: part of, IBA
- POLR1B: part of, IEA
- POLR1H: part of, IEA

Genes annotated directly: part of, IBA; IEA (8):
POLR1A, POLR1G, POLR1E, POLR1F, POLR2K, POLR1C, POLR2F, POLR1D

GO term: RNA polymerase I complex
RNA polymerase I, one of three nuclear DNA-directed RNA polymerases found in all eukaryotes, is a multisubunit complex; typically it produces rRNAs. Two large subunits comprise the most conserved portion including the catalytic site and share similarity with other eukaryotic and bacterial multisubunit RNA polymerases. The remainder of the complex is composed of smaller subunits (generally ten or more), some of which are also found in RNA polymerase III and others of which are also found in RNA polymerases II and III. Although the core is competent to mediate ribonucleic acid synthesis, it requires additional factors to select the appropriate template.
Identifier: GO:0005736
Synonyms: DNA-directed RNA polymerase I complex
Parent terms: is a DNA-directed RNA polymerase complex; is a nuclear protein-containing complex; part of nucleolus
